Organism: Homo sapiens
Source: Enrichr library Rummagene signatures
Set type: gene sets mined from supplementary tables of open-access papers
Resource: https://rummagene.com/

Labelled down (345):
ZMYND8, NECTIN4, FAM161A, NAIP, RGS3, MALL, RAD51AP1, SAMD11, DIRAS1, CYP2U1, ACKR3, RIOK2, ZBTB26, PWWP3B, PSRC1, NCAPH, ISCA2, DTWD1, AQP11, ZNF182, FAM221A, NUDT12, CXXC5, VAV3, THYN1,
PABPC4L, LRRC20, DNAAF4, TMEM177, COMMD2, YEATS4, SLX4, CDYL2, MNS1, NTF4, MTRFR, DOK7, STC2, STARD3NL, KCNJ8, TSPAN5, CKAP2L, GTF2IRD1, MPHOSPH9, BMF, ZNF45, RGS14, JAGN1, ZNF691, HMCN1,
PIP4P2, SGCG, TEX19, ITPRID2, SLITRK6, POFUT3, PKP1, AMOT, TMEM116, KAZALD1, CCDC88B, USPL1, KIF18A, MMP16, ANKRD22, PTPN21, IGSF5, ZNF692, PIGB, FBXO4, CENPF, CENPE, PTGER3, DYNC2H1, MIS18BP1,
ZMYM3, SPEG, ZNF780A, RNF41, SRSF3, NUP42, TM4SF1, TPX2, MET, ASPM, PRR15L, KIF23, STON1-GTF2A1L, GLRA3, DNAJC14, BLM, POT1, SLC4A10, BUB1, EFCAB7, PLA2G3, ARAP1, KBTBD3, DTL, TARS2,
PALM3, IFNLR1, SPEF2, FAM234B, PRXL2C, ESRP1, DEPDC1, DYRK3, GTF2H2C_2, HLTF, FPGT, CHIC1, ARHGAP11A, ADAMTS9, NEK2, WDR35, TPTE2, ATXN1, RUNDC3B, KIF20B, ZBTB3, ORC5, LRFN2, CCNA2, ENPP4,
FBXO16, TTC8, PLK1, HILPDA, PCDHB13, S1PR5, GTF2H2, KCNN4, IL1R2, TTK, GIN1, KLHL9, MAP2K6, RBM7, DDX17, TTC23, IL20, AFAP1L2, CENPA, GCNT1, TBC1D25, KBTBD7, CLIP4, GPX8, FBXL2,
NUF2, MINDY1, CUTC, KIF20A, PMP22, RANBP6, METTL5, NGEF, TXLNB, FILIP1L, AARD, ASB13, ZRANB3, BUB1B, HSD17B11, ZNF365, TP63, POLK, SALL2, KIF14, BCAS1, BRIP1, HSH2D, ENPP5, TCAF2,
GSC, HOXA7, CDH18, TRAF3IP2, TGFB3, BDH1, JADE1, PKIA, ATP6V0A4, NAP1L2, GPSM2, ANKMY2, CDCA7, SKA1, FIGN, ZNF184, RNF8, RSAD1, LPAR5, CLDN12, ERCC6L, SNX10, GRAMD1C, PARP2, FOXP1,
ARMCX5, POLD3, NRF1, WDHD1, SKP2, BCAN, WDR75, AEBP1, KLF8, TGM1, ANKRD35, LSM10, LMCD1, SPDEF, G2E3, IQCC, OXNAD1, ZNF512, KCTD20, MAB21L4, CREB3L4, CNGB3, GTF2H2C, ZNF280D, PACSIN1,
RFC4, SRARP, NCAPG, DUSP19, ZSCAN26, ST8SIA4, SLC25A12, MANEA, PYROXD1, MOCS1, RERG, ARMCX1, LIPH, AKAP9, TPTE, GPATCH11, KIF15, CSTF2T, DKK1, EID2B, TBC1D30, GNB1L, TCHP, ZNF112, EXOSC9,
PCDHB8, RAD51, ZFP69, TTC5, CDH11, FASTKD1, UBA5, CDCA7L, LIN7A, RHOB, PRRT3, ZMYM1, FLRT3, RNF43, BRINP3, LDLRAD4, ATF2, CEP57L1, SLC24A1, TRAIP, LXN, MFSD6L, TGFB2, ATG4C, CALHM2,
HOXB6, SGCE, PRSS16, OVOL2, EPN3, PLA2G4F, MBD5, VPS72, TCAF2C, RAB27B, MMACHC, ZNF839, RDX, POLR1B, IRAK1BP1, RFESD, RFXAP, TIPIN, FAAP24, LNX1, ENTPD1, NOSTRIN, IFTAP, STIL, P2RY6,
ALAD, FSTL5, IVNS1ABP, TRIB3, DSCAM, NME7, CRYBG2, RTKN2, KNSTRN, HCAR1, SLC6A14, PATZ1, STON1, KCNMB4, IKZF2, PRIM1, SUOX, ITGA2, NEK3, DCLRE1A, NDC80, SPC25, SLC25A40, SOCS2, NFE2,
DLGAP5, NAA40, TMEM125, SYTL5, BORA, PBK, RAD18, MTERF2, HNRNPDL, ZNF180, ATRNL1, RMND1, SYBU, NUDT6, CENPI, ANKRD34A, CACNB2, RPGRIP1L, FAM50B, PHEX

Gene set: PMC4322992-oncotarget-05-12111-s002.xlsx-F Doxo TNF down-Unnamed 0
Study: PMC4322992
